Organism: Homo sapiens
Source: Gene Ontology annotations
Aspect: biological process
Evidence codes: IMP mutant phenotype

Genes annotated directly (1):
- LYN (LYN proto-oncogene, Src family tyrosine kinase): involved in, IMP PMID:16467205

Further genes annotated to more specific terms (5):
ENTREP1, CXCR4, CXCL12, TREM2, WBP1L

GO term: C-X-C chemokine receptor CXCR4 signaling pathway
The series of molecular signals initiated by a the C-X-C chemokine type 4 receptor on the surface of a cell binding to one of it's physiological ligands, and ending with the regulation of a downstream cellular process, e.g. transcription.
Identifier: GO:0038159
Synonyms: CXCR4 signaling pathway
Parent terms: is a chemokine-mediated signaling pathway
Child terms with annotated genes: CXCL12-activated CXCR4 signaling pathway (5)
